Compound: WAY-624687
Species: Homo sapiens
Database: Probes & Drugs

Targets (9):
- AMPC: biochemical pActivity 6.2
- MAPT (microtubule associated protein tau): biochemical pActivity 4.6
- HTT (huntingtin): biochemical pActivity 4.55
- KMT2A (lysine methyltransferase 2A): biochemical pActivity 4.6
- FFP: biochemical pActivity 4.5
- RORC (RAR related orphan receptor C): biochemical pActivity 6.1
- LMNA (lamin A/C): biochemical pActivity 5.75
- HPGD (15-hydroxyprostaglandin dehydrogenase): biochemical pActivity 4.55
- MEN1 (menin 1): biochemical pActivity 4.6
